toxin transmembrane transporter activity
Mus musculus, Gene Ontology annotations

Enables the transfer of a toxin from one side of a membrane to the other. A toxin is a poisonous compound (typically a protein) that is produced by cells or organisms and that can cause disease when introduced into the body or tissues of an organism.

Identifier: GO:0019534
Parent terms: is a transmembrane transporter activity
Aspect: molecular function
Evidence codes: IDA direct assay; IEA electronic annotation; IMP mutant phenotype; ISO sequence orthology; ISS sequence or structural similarity

Genes annotated directly (9):
- Abcg1 (ATP binding cassette subfamily G member 1): enables, IEA; ISO
- Lrp6 (low density lipoprotein receptor-related protein 6): enables, IMP PMID:16564009; IEA; ISO
- Slc17a3 (solute carrier family 17 (sodium phosphate), member 3): enables, ISS; ISO
- Abcc2 (ATP-binding cassette, sub-family C member 2): enables, IDA (occurs in vesicle) PMID:20060011; IMP (occurs in vesicle) PMID:20060011
- Slc22a1 (solute carrier family 22 (organic cation transporter), member 1): enables, ISO
- Slc22a19 (solute carrier family 22 (organic anion transporter), member 19): enables, IDA PMID:15068970
- Slc22a2 (solute carrier family 22 (organic cation transporter), member 2): enables, ISO; IEA
- Slc22a3 (solute carrier family 22 (organic cation transporter), member 3): enables, ISO; IEA
- Slc7a8 (solute carrier family 7 (cationic amino acid transporter, y+ system), member 8): enables, IEA; ISO
